Organism: Homo sapiens
Source: Gene Ontology annotations
Aspect: biological process
Evidence codes: IBA biological aspect of ancestor; IDA direct assay; IEA electronic annotation; IGI genetic interaction; IMP mutant phenotype; ISS sequence or structural similarity

Genes annotated directly (10):
- ABCC6 (ATP binding cassette subfamily C member 6): involved in, IDA PMID:24277820; IDA PMID:24969777
- SLC35B1 (solute carrier family 35 member B1): involved in, IEA
- PANX1 (pannexin 1): involved in, IDA PMID:15304325
- SLC25A25 (solute carrier family 25 member 25): involved in, IEA
- CALHM3 (calcium homeostasis modulator 3): involved in, ISS; IEA
- SLC25A17 (solute carrier family 25 member 17): involved in, IGI with UniProtKB:Q06497 PMID:12445829
- CALHM1 (calcium homeostasis modulator 1): involved in, ISS; IEA
- SLC25A41 (solute carrier family 25 member 41): involved in, ISS; IEA
- SLC17A9 (solute carrier family 17 member 9): acts upstream of or within, IDA PMID:18375752; IMP PMID:18375752 | involved in, IBA
- SLC25A42 (solute carrier family 25 member 42): involved in, IDA PMID:19429682

Further genes annotated to more specific terms (12):
ADCY10, ANKH, CALHM2, CALHM6, CD47, CR1, SLC25A23, SLC25A24, SLC25A31, SLC25A4, SLC25A5, SLC25A6

GO term: ATP transport
The directed movement of ATP, adenosine triphosphate, into, out of or within a cell, or between cells, by means of some agent such as a transporter or pore.
Identifier: GO:0015867
Parent terms: is a purine ribonucleotide transport; is a adenine nucleotide transport
Child terms with annotated genes: ATP export (8); mitochondrial ATP transmembrane transport (8)
